Organism: Homo sapiens
Source: Enrichr library Rummagene signatures
Set type: gene sets mined from supplementary tables of open-access papers
Resource: https://rummagene.com/

Labelled down (20):
ADH7, AGPAT5, ANG, ARL5A, ATF4, ATM, ATP2C1, FGFR1OP2, GCH1, H2AJ, NT5C3A, PDSS1, PLEKHA4, POLR1F, POP4, POU6F1, PRKAG2, RPL29, TMEM87A, TOMM22

Gene list: PMC4309667-emmm0007-0042-sd7.xls-REDD1 DOWN-Supplemental Table 1 Differential Gene Expression In Vehicle-Treated Animals REDD1 KO Vs W T Downregulated Genes
Study: PMC4309667
